Organism: Rattus norvegicus
Source: Rat Genome Database, Mammalian Phenotype annotations

Genes whose perturbation gives this phenotype (1):
- Rbm20 (RNA binding motif protein 20): PMID:24367651

Phenotype: decreased aerobic running capacity
reduced ability to run at defined speeds and/or distances compared to controls
Identifier: MP:0003061
Parent terms: is a abnormal aerobic fitness; is a impaired exercise endurance
